# split hand-foot malformation 3

Organism: Homo sapiens
Source: Rat Genome Database disease ontology annotations
Evidence codes: IAGP association of genotype and phenotype

A split-hand/foot malformation that has material basis in a contiguous gene duplication syndrome on chromosome 10q24.

Genes annotated directly (1):
- FBXW4 (F-box and WD repeat domain containing 4): IAGP from ClinVar; IAGP from ClinVar PMID:12913067; IAGP from ClinVar PMID:28492532

Identifier: DOID:0090025
Synonyms: chromosome 10q24 duplication syndrome; distal limb deficiencies with micrognathia; SHFM3; SHSF3
Parent terms: is a chromosomal duplication syndrome; is a split hand-foot malformation; is a Micrognathism
